abnormal bone collagen fibril morphology
Mus musculus, Mouse Genome Informatics, Mammalian Phenotype annotations of single-gene genotypes

any structural anomaly of the connective tissue bundles in the extracellular matrix of bone tissue that are composed of collagen, and play a role in tissue strength and elasticity

Identifier: MP:0011642
Parent terms: is a abnormal bone structure

Genes whose perturbation gives this phenotype (9):
- Ano5 (anoctamin 5): Ano5<em2Huyi>/Ano5<em2Huyi> PMID:34841576
- Bgn (biglycan): Bgn<tm1Mfy>/Y PMID:12102052
- Col1a1 (collagen, type I, alpha 1): Col1a1<m1Btlr>/Col1a1<m1Btlr> PMID:28916811; Col1a1<M1Jrt>/Col1a1<+> PMID:24443344
- Fkbp10 (FK506 binding protein 10): Fkbp10<tm2a(EUCOMM)Wtsi>/Fkbp10<tm2a(EUCOMM)Wtsi> PMID:24777781
- Mecom (MDS1 and EVI1 complex locus): Mecom<tm1Aspe>/Mecom<tm1Aspe> PMID:24316420
- P3h1 (prolyl 3-hydroxylase 1): P3h1<tm1.1Brle>/P3h1<tm1.1Brle> PMID:24465224
- P3h4 (prolyl 3-hydroxylase family member 4 (non-enzymatic)): P3h4<tm1.2Rmr>/P3h4<tm1.2Rmr> PMID:27119146
- Prdm5 (PR domain containing 5): Prdm5<Gt(AV0702)Wtsi>/Prdm5<Gt(AV0702)Wtsi> PMID:22589746
- Suco (SUN domain containing ossification factor): Suco<Gt(KST050)Byg>/Suco<Gt(KST050)Byg> PMID:20440000
